Organism: Caenorhabditis elegans
Source: TFLink, small- and large-scale evidence

Targets (6):
- mrps-28 (Mitochondrial Ribosomal Protein, Small)
- his-3 (Histone H2A)
- twk-5 (Potassium channel domain-containing protein)
- spcs-3 (Signal peptidase complex subunit 3)
- dhs-8 (SDR family NAD(P)-dependent oxidoreductase)
- his-1 (Histone H4)

Transcription factor: aly-1 (Chromatin target of PRMT1 protein C-terminal domain-containing protein)
